PD227889
Homo sapiens, Probes & Drugs

Targets (4):
- HPGD (15-hydroxyprostaglandin dehydrogenase): biochemical pActivity 4.5
- MAPT (microtubule associated protein tau): biochemical pActivity 7.25
- AMPC: biochemical pActivity 4.0
- KDM4E (lysine demethylase 4E): biochemical pActivity 5.05
